# trigeminal V spinal sensory nucleus

Organism: Mus musculus
Source: Alliance of Genome Resources curated wild-type expression
Aspect: anatomical structure

Genes expressed here (28):
- Ahi1 (Abelson helper integration site 1): (TS28, immunohistochemistry) PMID:18785627; (TS27, immunohistochemistry) PMID:18785627
- Barhl2 (BarH like homeobox 2): (TS27, RNA in situ) PMID:14998930
- Bsg (basigin): (TS28, RNA in situ) PMID:9572580
- Cbln1 (cerebellin 1 precursor protein): (TS28, RNA in situ) PMID:16930405
- Cbln2 (cerebellin 2 precursor protein): (TS27, RNA in situ) PMID:16930405; (TS28, RNA in situ) PMID:16930405
- Clu (clusterin): (TS28, RNA in situ) PMID:18620027
- Cntn6 (contactin 6): (TS27, RNA in situ) PMID:10717476; (TS28, RNA in situ) PMID:10717476
- Cul5 (cullin 5): (TS27, knock-in reporter) PMID:30269386; (TS28, knock-in reporter) PMID:30269386
- Epha4 (Eph receptor A4): (TS28, immunohistochemistry) PMID:14516691; (TS27, immunohistochemistry) PMID:14516691
- Epha7 (Eph receptor A7): (TS27, immunohistochemistry) PMID:10640695
- Flt3 (FMS-like tyrosine kinase 3): (TS28, RNA in situ) PMID:7917833
- Gpr26 (G protein-coupled receptor 26): (TS28, RNA in situ) PMID:17363172
- Hspb8 (heat shock protein family B (small) member 8): (TS28, RNA in situ) PMID:22213583
- Kirrel3 (kirre like nephrin family adhesion molecule 3): (TS27, RNA in situ) PMID:18022324
- Lsamp (limbic system-associated membrane protein): (TS28, knock-in reporter) PMID:24633737
- Mapk4 (mitogen-activated protein kinase 4): (TS28, RNA in situ) PMID:20956558
- Med1 (mediator complex subunit 1): (TS28, RNA in situ) PMID:12270043
- Mtmr2 (myotubularin related protein 2): (TS28, RNA in situ) PMID:12045210
- Npc1 (NPC intracellular cholesterol transporter 1): (TS28, RNA in situ) PMID:10936208
- Npff (neuropeptide FF-amide peptide precursor): (TS28, RNA in situ) PMID:16515822
- Prmt8 (protein arginine N-methyltransferase 8): (TS28, RNA in situ) PMID:17512914
- Rora (RAR-related orphan receptor alpha): (TS28, immunohistochemistry) PMID:14966198; (TS28, RNA in situ) PMID:9220474; 1 more
- Rorb (RAR-related orphan receptor beta): (TS28, RNA in situ) PMID:14966198
- Tnk2 (tyrosine kinase, non-receptor, 2): (TS27, RNA in situ) PMID:16750431; (TS28, RNA in situ) PMID:16750431; 1 more
- Trerf1 (transcriptional regulating factor 1): (TS28, RNA in situ) PMID:12556907
- Tspan5 (tetraspanin 5): (TS28, RNA in situ) PMID:11472858
- Usp8 (ubiquitin specific peptidase 8): (TS28, immunohistochemistry) PMID:20633544
- Wif1 (Wnt inhibitory factor 1): (TS28, RNA in situ) PMID:18586116

Identifier: EMAPA:35885
Parent terms: is a trigeminal V sensory nucleus
